ONECUT1
Homo sapiens, miEAA, miRTarBase mature

microRNAs (15):
hsa-miR-6719-3p hsa-miR-4635 hsa-miR-7515 hsa-miR-525-5p hsa-miR-4482-3p hsa-miR-6126 hsa-miR-489-3p hsa-miR-6864-5p hsa-miR-2681-5p hsa-miR-138-2-3p hsa-miR-3179 hsa-miR-520a-5p hsa-miR-1200 hsa-miR-378a-5p hsa-miR-3913-3p
